GO term: spermatid cytoplasm removal during spermiation of flagellated sperm
Species: Sus scrofa
Database: Gene Ontology annotations
Description: The process of removing the majority of the cytoplasm and organelles from a spermatid as it develops into a mature flagellated sperm cell.
Identifier: GO:0160087
Parent terms: is a developmental process involved in reproduction; part of spermatogenesis
Aspect: biological process
Evidence codes: IBA biological aspect of ancestor

Genes annotated directly (1):
- TMEM232 (transmembrane protein 232): involved in, IBA
